microRNA set: relaxation of cardiac muscle (GO:0055119)
Species: Rattus norvegicus
Database: miEAA, GO Annotations indirect mature

microRNAs (3):
rno-miR-16-5p rno-miR-30c-5p rno-miR-1-3p
